GO term: ribonuclease MRP activity
Species: Dictyostelium discoideum
Database: Gene Ontology annotations
Description: Catalysis of the site-specific cleavage of RNA by a catalytic RNA-mediated mechanism; substrates include the A3 site in the ITS1 of pre-rRNA.
Identifier: GO:0000171
Synonyms: RNase MRP
Parent terms: is a RNA endonuclease activity; is a hydrolase activity, acting on ester bonds
Aspect: molecular function
Evidence codes: IBA biological aspect of ancestor

Genes annotated directly (1):
- drpp40 (RNase MRP protein subunit): contributes to, IBA
